GO term: midbody abscission
Species: Homo sapiens
Database: Gene Ontology annotations
Description: The process by which the midbody, the cytoplasmic bridge that connects the two prospective daughter cells, is severed at the end of mitotic cytokinesis, resulting in two separate daughter cells.
Identifier: GO:0061952
Synonyms: cell separation during cytokinesis; cytokinetic abscission
Parent terms: is a membrane organization; is a mitotic cytokinetic process
Aspect: biological process
Evidence codes: IBA biological aspect of ancestor; IDA direct assay; IEA electronic annotation; IMP mutant phenotype; ISS sequence or structural similarity; NAS non-traceable author statement

Genes annotated directly (24):
- AURKB (aurora kinase B): involved in, ISS
- CEP55 (centrosomal protein 55): involved in, IMP PMID:20616062; IBA
- CHMP1A (charged multivesicular body protein 1A): involved in, IMP PMID:20616062; IEA
- CHMP1B (charged multivesicular body protein 1B): involved in, IMP PMID:20616062; IEA
- CHMP2A (charged multivesicular body protein 2A): involved in, IMP PMID:20616062; IEA
- CHMP2B (charged multivesicular body protein 2B): involved in, IMP PMID:20616062; IEA
- CHMP3 (charged multivesicular body protein 3): involved in, IMP PMID:20616062; IEA
- CHMP4A (charged multivesicular body protein 4A): involved in, IMP PMID:20616062; IEA
- CHMP4B (charged multivesicular body protein 4B): involved in, IMP PMID:20616062; IEA
- CHMP4BP1 (charged multivesicular body protein 4B pseudogene 1): involved in, IEA
- CHMP4C (charged multivesicular body protein 4C): involved in, IMP PMID:20616062; IMP PMID:22422861; IMP PMID:24814515; IEA
- CHMP5 (charged multivesicular body protein 5): involved in, IMP PMID:20616062; IEA
- CHMP6 (charged multivesicular body protein 6): involved in, IMP PMID:20616062; IEA
- CHMP7 (charged multivesicular body protein 7): involved in, IMP PMID:20616062; IEA
- IST1 (IST1 factor associated with ESCRT-III): involved in, IDA PMID:19129479; IDA PMID:19129480; IMP PMID:19525971
- KIF20A (kinesin family member 20A): involved in, IMP PMID:15843429
- MITD1 (microtubule interacting and trafficking domain containing 1): involved in, IMP PMID:23015756; IMP PMID:23045692; IBA
- MTMR3 (myotubularin related protein 3): involved in, IMP PMID:25659891; IEA
- MTMR4 (myotubularin related protein 4): involved in, IMP PMID:25659891; IEA
- PDCD6IP (programmed cell death 6 interacting protein): involved in, IMP PMID:20616062
- SPART (spartin): involved in, IMP (happens during cytokinesis) PMID:20719964
- VPS4A (vacuolar protein sorting 4 homolog A): involved in, IMP PMID:20616062; NAS PMID:20616062; IMP PMID:24814515; IEA
- VPS4B (vacuolar protein sorting 4 homolog B): involved in, IMP PMID:20616062; NAS PMID:20616062; IEA
- ZFYVE19 (zinc finger FYVE-type containing 19): involved in, IMP PMID:24814515

Complexes and other annotated entities (2):
- ESCRT-III complex: involved in, IMP PMID:20616062
- VPS4A/B complex: involved in, NAS PMID:20616062
